abnormal thoracic mammary gland morphology
Mus musculus, Mouse Genome Informatics, Mammalian Phenotype annotations of single-gene genotypes

any structural anomaly of any of the mammary glands located in the thoracic (i.e. pectoral or chest wall) region (mice have two pairs of thoracic mammary glands)

Identifier: MP:0013712
Parent terms: is a abnormal mammary gland morphology

Genes whose perturbation gives this phenotype (1):
- Hoxc6 (homeobox C6): Hoxc6<tm1Dds>/Hoxc6<tm1Dds> PMID:11002345
